Nezelof syndrome
Danio rerio, Alliance of Genome Resources disease annotations

A T cell deficiency that results from the disfunction or underdevelopment of the thymus.

Identifier: DOID:2012
Synonyms: immune defect due to absence of thymus; Nezelof's syndrome; T-cell immunodeficiency with thymic aplasia; thymic aplasia; thymic dysplasia with normal immunoglobulins; TIDTA
Parent terms: is a autosomal recessive disease; is a T cell deficiency
Evidence codes: IEA electronic annotation

Associated genes (1):
- foxn1 (forkhead box N1): implicated via orthology, IEA based on FOXN1 (Hsa)
